Kinase: AKT1 (AKT serine/threonine kinase 1)
Species: Homo sapiens
Database: KEA3, GTEx.coexp library
Content: genes co-expressed with the kinase across GTEx samples

Co-expressed genes (300):
RBPMS, NAGLU, RAB23, FAM120A, ARMC9, LRRFIP1, BMPR1A, KCTD10, ROR2, NAV2, ERGIC1, MSRB3, WWC3, DNAJC13, CD151, RNF26, TRIM5, ITPRIPL2, LEPROT, ALG12, BAG2, PELO, CCDC69, MYADM, VAV2,
MCFD2, KIF7, UNC45A, OSMR, WDR1, LMOD1, RRAS, FBXO9, RSU1, RAB34, ATF4, FOXF1, ARF4, PDLIM7, TLCD2, CNN1, PLOD3, ARCN1, SURF4, KCTD14, ADAMTSL3, SYDE2, ZNF75D, ESYT1, MYOCD,
RBPMS-AS1, VCL, TNRC18, ADH5, IL13RA1, UBP1, ARFGAP3, PIEZO1, SMTN, NSMCE4A, ROCK1, SYDE1, TXNRD1, SOAT1, MYL9, SCMH1, LINC01778, CCDC50, MRPL49, MPG, LINC00857, INPPL1, TLN1, ZBTB40, PDE3A,
TNS1, HYI, PTTG1IP, RARRES2, OPN1SW, GLIS2, WWTR1, MYH11, HOXB4, HDAC7, FBH1, KCNMB1, HMGN4, FAM114A1, TMEM14C, TGOLN2, CALU, ABL1, ANXA5, GPC4, PPP1R12B, EMILIN1, TUBB6, SELENON, ACOT2,
CTDSP2, MPV17L2, MYLK, CACNA1C, TM9SF1, DENND2B, GOLPH3, ACO1, TEAD3, FERMT2, FOXF2, SETD1B, HOXB2, SNX17, TFE3, HS1BP3, TMEM248, CLIC4, GALNT2, KANK2, ILK, REXO2, ZNF503, TMCO4, SLMAP,
DIP2C-AS1, GNS, LDLRAD2, CALD1, NRP2, HEXB, FBXL12, HFE, ITGB1, POFUT1, CCDC107, SPR, NME4, CSPG4, TES, TNFSF12, SLC29A1, CCDC102A, PDGFC, PHETA2, FPGS, ABCC3, ACTN1, SLC39A14, LRP5,
CHPF2, RAB29, STAT3, STAT6, LPP, ADARB1, DVL3, NIBAN1, PDIA5, LDAH, DNAJC1, HMG20B, TGFBR2, SGMS2, SYNM, JMJD8, FUCA2, ABCC1, SLC39A1, STAU1, LPCAT3, TGFB1I1, ZNF219, UBE2G2, HSPG2,
SGSH, KCNMB3, ZNF449, PACSIN2, SRF, SLC4A2, PALLD, MEIS1-AS2, SRPRA, PIGT, SIX5, PLEKHA8P1, ARSB, MIR22HG, DCHS1, GLB1, FNDC3B, KCNQ1, AAR2, MED22, PDZRN3, FAM20C, ZNF69, PTGFRN, RAB13,
S1PR3, ARSJ, TEAD2, LRRC59, KLHL42, ITGA9, DEXI, MRGPRF, SELENOM, ATG5, NUBP1, SDF4, TPM1, OSTM1, ANTXR2, PHLDB2, EHD2, COL4A2, SZRD1, SLC12A4, COQ10B, ARHGAP10, BMP1, RPS27L, MAPRE1,
ACOT9, CORO1B, PGM5, TRIOBP, PARVA, EOGT, CLMP, PARP3, C1RL, TMEM109, SLC35B2, PPP1R12A, PSKH1, LIMS2, RTL8B, DNAJC3, LAMB2, FAT4, ATL3, FENDRR, RASSF3, CYB5R3, SORBS1, PCCA, MYO1C,
ANO6, CAVIN1, PDE5A, TIMM10B, MEIS1, DPAGT1, MRPL32, C11orf24, DDR2, AOC3, ITGA1, ALDH1B1, CORO1C, UBE2Q2, HAND2, CYP20A1, COL4A1, ANGPTL1, PITPNB, SHC1, CPT1A, TSPAN12, LTBR, DAP, MXRA7,
SLC39A7, STXBP4, PFN1, PCSK7, CTDSP1, PPIC, TTC23, TNFRSF1A, TMEM138, HTR2B, STON1, ITGA5, METTL24, RAP1A, NID1, CLPTM1L, ECE1, CERS2, SEC23A, NUCB1, VPS26C, FOXP1, CD63, AP3M1, MYL6
